Disease: Idiopathic Basal Ganglia Calcification 7
Species: Homo sapiens
Database: Rat Genome Database disease ontology annotations
Identifier: DOID:9007487
Synonyms: BASAL GANGLIA CALCIFICATION, IDIOPATHIC, 7, AUTOSOMAL RECESSIVE; IBGC7; MYORG-RELATED CONDITION
Parent terms: is a basal ganglia calcification; is a neurodegenerative disease
Evidence codes: IAGP association of genotype and phenotype

Genes annotated directly (1):
- MYORG (myogenesis regulating glycosidase): IAGP from ClinVar; IAGP from OMIM; IAGP from ClinVar PMID:25741868; 2 more
